Relations of Homo sapiens IL17D in curated interaction databases, through Pathway Commons

IL17D interacts with ACE2 (BioGRID) [PMID 36057605]; CCNH (BioGRID) [PMID 33961781]; PHKA1 (BioGRID) [PMID 33961781]; ZRANB1 (BioGRID) [PMID 35944360].